# CAL33

Organism: Homo sapiens
Source: Harmonizome dataset CCLE Cell Line Gene Mutation Profiles
Set type: cell line
Association: gene-cell line associations by mutation of gene in cell line
Measurement: gene mutation by hybrid capture sequencing

Human tongue squamous cell carcinoma established from the surgically removed fragment of a tongue lesion from a 69-year-old man with moderately differentiated squamous cell carcinoma of the tongue in 1983 (prior to therapy). (BRENDA Tissue and Enzyme Source Ontology, BTO_0000941)

Genes (110):
ACACA, ACACB, ADAM17, ADAM28, ADGRG4, AKAP12, AKAP9, APC, BAX, BCL3, BIK, BIRC5, BMP2K, BRD2, CACNB2, CAD, CASK, CASP8, CDK11B, CEP43, CHD1, CIT, CLTCL1, CNTN6, COL18A1,
CSNK1D, CYP17A1, CYP1B1, DST, DYRK1A, EIF2AK1, EP300, EPHA6, ERG, EXT1, FLI1, FN1, GRIA3, GRK7, GSDME, GUCY2C, HNF1A, HNRNPH1, HSP90B1, ILK, INSRR, ITGAV, ITGB1, KAT6B, KAT7,
KMT2A, LRP6, MAF, MAML1, MAML3, MAP3K1, MAP3K14, MAPKAPK3, MAST4, MASTL, MECOM, MED13L, MLLT10, MMP8, MSH3, MSH5, MTMR11, MYLK, NCAM1, NCOA3, NEK3, NEK9, NPR1, NR1H2, OBSCN,
PAX3, PAX5, PCDH15, PDE4DIP, PDGFB, PDK4, PGR, PIK3CA, PRKCE, PRKDC, PTCH1, RAC1, RAPGEF2, RECQL4, RNASEL, RPS6KA1, SCARA5, SMAD4, SMC2, STK31, TEC, TESK2, TLK1, TMEM123, TP53,
TP63, TRIM33, TRIO, TRPS1, TSC2, TTN, UBR5, VEGFC, WEE1, ZAP70
